Organism: Homo sapiens
Source: Gene Ontology annotations
Aspect: biological process
Evidence codes: IMP mutant phenotype; ISS sequence or structural similarity

Genes annotated directly (1):
- EIF2AK4 (eukaryotic translation initiation factor 2 alpha kinase 4): involved in, IMP PMID:26102367; ISS

GO term: regulation of translational initiation by eIF2 alpha phosphorylation
Any process that modulates the frequency, rate or extent of translation initiation in response to stress by the phosphorylation of eIF2 alpha.
Identifier: GO:0010998
Synonyms: eIF2 alpha phosphorylation in response to stress; regulation of translational initiation by eIF2 alpha phosphorylation in response to stress
Parent terms: is a protein phosphorylation; is a regulation of translational initiation in response to stress
